Set: PMC6616371 F3
Species: Homo sapiens
Database: Enrichr library PFOCR Pathways 2023
Study: PMC6616371
Set type: genes read from a pathway figure of a published paper
Resource: https://pfocr.wikipathways.org/

Genes (11):
- APC (APC regulator of Wnt signaling pathway)
- CDC42 (cell division cycle 42)
- DKK1 (dickkopf Wnt signaling pathway inhibitor 1)
- FZD10 (frizzled class receptor 10)
- GSK3B (glycogen synthase kinase 3 beta)
- LEF1 (lymphoid enhancer binding factor 1)
- RHO (rhodopsin)
- ROR2 (ROR family WNT receptor 2)
- RYK (receptor like tyrosine kinase)
- WNT11 (Wnt family member 11)
- WNT5B (Wnt family member 5B)
